# tRNA-dihydrouridine20b synthase activity

Organism: Mus musculus
Source: Gene Ontology annotations
Aspect: molecular function
Evidence codes: IEA electronic annotation; ISS sequence or structural similarity

Catalysis of the reaction: a 5,6-dihydrouracil20b in tRNA + NAD(P) = H+ + a uracil20b in tRNA + NAD(P)H.

Genes annotated directly (1):
- Dus4l (dihydrouridine synthase 4 like): enables, ISS; IEA

Identifier: GO:0102267
Parent terms: is a tRNA dihydrouridine synthase activity
